Set: mitochondrial ribosome binding
Species: Homo sapiens
Database: Harmonizome dataset GO Molecular Function Annotations 2025
Description: Interacting selectively and non-covalently with any part of a mitochondrial ribosome, a ribosome found in the mitochondrion of a eukaryotic cell. (Gene Ontology, GO_0097177)
Link: http://amigo.geneontology.org/amigo/term/GO:0097177
Set type: molecular function
Association: gene-molecular function associations from curated gene annotations
Measurement: association by literature curation

Genes (9):
- UQCC5 (ubiquinol-cytochrome c reductase complex assembly factor 5)
- MPV17L2 (MPV17 mitochondrial inner membrane protein like 2)
- NDUFAB1 (NADH:ubiquinone oxidoreductase subunit AB1)
- C1QBP (complement C1q binding protein)
- OXA1L (OXA1L mitochondrial inner membrane insertase)
- MIURF (mitochondrial elongation factor 1 upstream open reading frame)
- MALSU1 (mitochondrial assembly of ribosomal large subunit 1)
- TMEM223 (transmembrane protein 223)
- GUF1 (GTP binding elongation factor GUF1)
